# g-protein coupled receptor signaling pathway, coupled to cyclic nucleotide second messenger

Organism: Homo sapiens
Source: Harmonizome dataset GO Biological Process Annotations 2015
Set type: biological process

The series of molecular signals generated as a consequence of a G-protein coupled receptor binding to its physiological ligand, where the pathway proceeds with activation or inhibition of a nucleotide cyclase activity and a subsequent change in the concentration of a cyclic nucleotide. (Gene Ontology, GO_0007187)

Genes (154):
ADRB1, GNB1, GRM8, ADRA2A, MTNR1A, GNA14, P2RY1, PTH1R, XCR1, HTR4, ADCY2, PDE4D, WASF2, SSTR1, GPR37, ADORA2A, GALR3, GNAI3, GPR37L1, GNAT3, OPRL1, VIPR1, CHRM5, ADCY3, SSTR2,
RAPGEF2, DRD1, MC3R, RIC8A, CHRM4, ADCY5, HRH3, ADRA1B, ADCY1, CMKLR2, ADCY6, GRK5, HTR7, FSHR, FLNA, CCR1, AGT, ADRB3, ADM2, GALR1, GNAL, MC4R, PTGER2, GCGR, PTH,
NPBWR2, GRM2, GLP2R, INSL3, GNA13, GNAS, MC5R, HTR6, FFAR3, GHRHR, GNAO1, SSTR3, ADRB2, GABBR1, ADRA1D, S1PR3, HRH2, SSTR5, NPR3, CNR1, GRIK3, GNAI1, CALCRL, HTR1E, GPR149,
GCG, CCR3, DRD2, ADORA1, GNA15, PTGIR, S1PR1, HTR1F, GRM4, ADORA2B, ADCY8, OPRM1, CHRM3, MTNR1B, UCN3, MC2R, GNAZ, ADCY9, DRD5, GALR2, CALCA, PTGDR2, NHERF1, CNR2, SSTR4,
DRD4, CALCR, HTR1D, LPAR3, AGTR2, GRM6, AVPR2, GRM7, NPY1R, MCHR1, PRKACB, GNA12, CRHR2, NPY, APLP1, P2RY12, ADCY4, CCL2, ADCY7, GNAT1, GNG2, GPR3, NPBWR1, CORT, HTR5A,
GPR78, NPY2R, HTR1B, HTR1A, GPR26, CHRM1, UCN2, TSHR, GRM3, TBL3, GNAQ, GNAT2, LHCGR, OPRK1, PTHLH, PTGER4, PTGER3, MC1R, GNAI2, DRD3, GNA11, FPR1, CHRM2, RGS1, OPRD1,
RXFP2, S1PR4, CACNA1D, GHRH

Link: http://amigo.geneontology.org/amigo/term/GO:0007187
